GNF-PF-107
Homo sapiens, DGIdb

Targets (7):
- BAZ2B (bromodomain adjacent to zinc finger domain 2B): DTC
- EHMT2 (euchromatic histone lysine methyltransferase 2): DTC
- GMNN (geminin DNA replication inhibitor): DTC
- KDM4A (lysine demethylase 4A): DTC
- L3MBTL1 (L3MBTL histone methyl-lysine binding protein 1): DTC
- MITF (melanocyte inducing transcription factor): DTC
- NFE2L2 (NFE2 like bZIP transcription factor 2): DTC
